# glycosaminoglycan biosynthetic process

Organism: Homo sapiens
Source: Harmonizome dataset GO Biological Process Annotations 2015
Set type: biological process

The chemical reactions and pathways resulting in the formation of glycosaminoglycans, any of a group of polysaccharides that contain amino sugars. (Gene Ontology, GO_0006024)

Genes (100):
B3GNT7 XYLT2 ST3GAL4 HS3ST3A1 IGF1 GPC6 B4GALT3 NDST1 BGN NDST2 CHST2 GPC1 KERA ST3GAL3 CHST13 BCAN ST3GAL6 HAS2 EXTL3 UST NCAN DSE CHSY1 B3GNT3 NDST4
PXYLP1 AGRN HSPG2 B4GALT1 SDC3 ST3GAL2 HS6ST1 HS3ST2 B4GALT2 GALNT5 B4GALT6 CHPF CHST1 CHST15 FMOD CSGALNACT1 HS3ST1 ABCC5 CYTL1 SLC35D1 GPC2 B3GALT6 SDC1 XYLT1 B4GALT4
HYAL1 CHST9 CHST14 GPC5 EXT2 B3GNT1 CHST11 PRELP OGN GPC3 CHST7 ST3GAL1 ANGPT1 PDGFRB SDC4 HS2ST1 DCN VCAN CHST12 IL1B EXT1 EXTL2 B3GNT4 B3GAT3 LUM
CSPG4 B4GALT7 OMD HS3ST5 DSEL NDST3 UGDH SDC2 CSGALNACT2 CHST5 B3GNT2 CHSY3 HS6ST2 HAS3 CSPG5 HS3ST3B1 CHST6 GPC4 B4GALT5 HAS1 CHST3 SLC35D2 GLCE CHPF2 EXTL1

Link: http://amigo.geneontology.org/amigo/term/GO:0006024
